Organism: Homo sapiens
Source: Human Reference Atlas ASCT+B tables
Organ: peripheral nervous system
References: Atsumi (2020) https://doi.org/10.1016/j.tice.2020.101344; https://doi.org/10.1016/j.tice.2020.101344

Protein markers (1):
- SPARCL1 (SPARC like 1)

Cell type: jugular ganglion SPARCL1 neuron, peripheral nervous system
Located in: superior vagus X ganglion (jugular ganglion)
